Thrombocytopenia 12
Rattus norvegicus, Rat Genome Database disease ontology annotations

An autosomal recessive disorder characterized by congenital thrombocytopenia apparent from infancy or early childhood. Caused by homozygous or compound heterozygous mutation in the GNE gene on chromosome 9p13.

Identifier: DOID:9005679
Synonyms: THC12; Thrombocytopenia 12 with or without myopathy
Parent terms: is a thrombocytopenia
Evidence codes: ISO sequence orthology

Genes annotated directly (1):
- Gne (glucosamine (UDP-N-acetyl)-2-epimerase/N-acetylmannosamine kinase): ISO from OMIM; ISO from ClinVar PMID:11528398
